p73
Homo sapiens, Harmonizome dataset GeneRIF Biological Term Annotations

Set type: biological term
Association: gene-biological term associations from literature-supported statements describing functions of genes
Measurement: association by literature curation

Genes (94):
ABL1, ARHGAP24, ATF2, AURKA, BAG1, BAK1, BAX, BBC3, BCL2L11, BIK, BRAF, CAPN1, CASP3, CASP8AP2, CASP9, CD40LG, CDKN1A, CDKN1C, CDKN2A, CHEK1, CHEK2, CKAP4, CKS2, CRYAB, CUL4A,
DDB1, DRAM2, E2F1, EEF1A1, EGFR, FBXO45, FOS, GATA1, GLS2, HAGH, HCK, HRAS, ITCH, JUN, LATS2, MAP3K5, MAPK1, MDM2, MDM4, MIR106B, MIR1246, MIR200B, MSH5, MTOR, MYCN,
NBL1, NEDD8, NPRL3, PFDN5, PIAS1, PIN1, PLAGL2, PLK1, PLPP1, PMAIP1, PML, PRKACB, PRKCA, PRODH, PRODH2, PTEN, RASSF1, RB1, RBM38, SAV1, SENP8, SERPINF1, SFN, SIRT1, SP1,
STAT3, STK3, TERT, TNFSF10, TP53, TP53INP1, TP63, TP73, VDR, WWOX, WWP2, XAF1, XPA, YAP1, YBX1, YPEL3, YY1, ZEB1, ZNF143
